Organism: Homo sapiens
Source: KEA3, mentha library
Content: binding partners from mentha

Interacting proteins (6):
- FCHSD1 (FCH and double SH3 domains 1)
- PACSIN2 (protein kinase C and casein kinase substrate in neurons 2)
- PACSIN3 (protein kinase C and casein kinase substrate in neurons 3)
- PPM1G (protein phosphatase, Mg2+/Mn2+ dependent 1G)
- SRPK2 (SRSF protein kinase 2)
- TRIP10 (thyroid hormone receptor interactor 10)

Kinase: SBK1 (SH3 domain binding kinase 1)
